Organism: Homo sapiens
Source: Harmonizome dataset GO Biological Process Annotations 2023
Set type: biological process
Association: gene-biological process associations from curated gene annotations
Measurement: association by literature curation

Genes (43):
HAND1, NDRG4, NOTCH1, BBS7, SRF, APLNR, TBX20, DNAAF1, TBX6, IHH, BBS5, MKKS, DLL1, RYR2, ACVR1, TGFBR2, PKD2, FOLR1, SOX17, DNAAF19, HES1, DVL1, AHI1, FOXN4, STIL,
MEGF8, ENG, SOX18, SETDB2, SHH, NKX2-5, TBX2, CCDC39, ZIC3, NPHP3, GATA4, DVL2, MEF2C, VANGL2, CCDC40, MESP1, MICAL2, SMO

Gene set: embryonic heart tube morphogenesis
The process in which the anatomical structures of the embryonic heart tube are generated and organized. The embryonic heart tube is an epithelial tube that will give rise to the mature heart. (Gene Ontology, GO_0003143)
Link: http://amigo.geneontology.org/amigo/term/GO_0003143
